Organism: Homo sapiens
Source: Harmonizome dataset DisGeNET Gene-Disease Associations
Set type: disease
Association: gene-disease associations curated from genetic association studies
Measurement: genetic association by data aggregation from genome-wide association and other genetic association studies

Genes (10):
ADORA1 BAD C3 CASP9 CYCS HTRA2 ILK NDRG2 SOD1 SOD2

Gene list: Transient Ischemic Attack, Vertebrobasilar Circulation
Link: https://www.disgenet.org/browser/0/1/0/C0751020
